# Induced Hyperactivity MP:0008911

Organism: Mus musculus
Source: Enrichr library MGI Mammalian Phenotype Level 4 2024
Set type: genes associated with a phenotype
Resource: http://www.informatics.jax.org/

Genes (26):
Adgrl3, Cacna2d2, Cars2, Cplx2, Ddc, Disc1, Dlgap2, Eif4h, Fabp7, Gria1, Gria4, Hfe, Ifit2, Ifnar1, Kcnj6, Lmo4, Map6, Nlgn2, Oprm1, Prrt2, Rtl4, Shank3, Srgap3, Srr, Taar1,
Tph2
